Relations of Homo sapiens SHISA5 in MSigDB transcription factor motif sets, through Pathway Commons

SHISA5 has its expression controlled by ETS2; JUN; PITX2; RORA.